GO term: phosphoglycerate kinase activity
Species: Bos taurus
Database: Gene Ontology annotations
Description: Catalysis of the reaction: 3-phospho-D-glycerate + ATP = 3-phospho-D-glyceroyl phosphate + ADP + H+.
Identifier: GO:0004618
Parent terms: is a kinase activity; is a phosphotransferase activity, carboxyl group as acceptor
Aspect: molecular function
Evidence codes: IBA biological aspect of ancestor; IEA electronic annotation; ISS sequence or structural similarity

Genes annotated directly (2):
- PGK1 (phosphoglycerate kinase 1): enables, IEA; ISS; IBA
- PGK2 (phosphoglycerate kinase 2): enables, IEA
